Organism: Mus musculus
Source: Gene Ontology annotations
Aspect: biological process
Evidence codes: IBA biological aspect of ancestor; IEA electronic annotation; IMP mutant phenotype

Genes annotated directly (6):
- Bub1 (BUB1, mitotic checkpoint serine/threonine kinase): involved in, IBA
- Bub1b (BUB1B, mitotic checkpoint serine/threonine kinase): involved in, IBA
- Meikin (meiotic kinetochore factor): acts upstream of or within, IMP PMID:25533956 | involved in, IEA; IBA
- Ppp2r1a (protein phosphatase 2, regulatory subunit A, alpha): acts upstream of or within, IMP PMID:24899574 | involved in, IBA
- Ppp2r1b (protein phosphatase 2, regulatory subunit A, beta): involved in, IBA
- Sgo2a (shugoshin 2A): acts upstream of or within, IMP (occurs in oocyte) PMID:18084284; IMP (occurs in spermatocyte) PMID:25533956

GO term: meiotic sister chromatid cohesion, centromeric
The cell cycle process in which centromeres of sister chromatids are joined during meiosis.
Identifier: GO:0051754
Synonyms: centromeric meiotic sister chromatin cohesion; meiotic sister chromatid cohesion at centromere; sister chromatid cohesion at centromere at meiosis I
Parent terms: is a meiotic sister chromatid cohesion; is a centromeric sister chromatid cohesion
